Organism: Saccharomyces cerevisiae S288C
Source: Gene Ontology annotations
Aspect: molecular function
Evidence codes: EXP inferred from experiment; IDA direct assay; IEA electronic annotation

Genes annotated directly (2):
- HAM1 (nucleoside triphosphate pyrophosphohydrolase HAM1): enables, IDA PMID:17899088
- YOR111W: enables, EXP PMID:24210219; IEA

GO term: UTP diphosphatase activity
Catalysis of the reaction: UTP + H2O = UMP + H+ + diphosphate.
Identifier: GO:0036221
Synonyms: uridine triphosphate pyrophosphohydrolase activity
Parent terms: is a nucleoside triphosphate diphosphatase activity
